Organism: Rattus norvegicus
Source: Rat Genome Database, Mammalian Phenotype annotations

Genes whose perturbation gives this phenotype (1):
- Ctns (cystinosin, lysosomal cystine transporter): PMID:35695380

Phenotype: increased kidney apoptosis
increase in the number of cells of the kidney undergoing programmed cell death
Identifier: MP:0011368
Synonyms: increased renal apoptosis
Parent terms: is a increased apoptosis; is a abnormal kidney apoptosis
